# rRNA (uridine-2'-O-ribose)-methyltransferase activity

Organism: Aspergillus nidulans FGSC A4
Source: Gene Ontology annotations
Aspect: molecular function
Evidence codes: IBA biological aspect of ancestor; IEA electronic annotation

Catalysis of the reaction: a uridine in rRNA + S-adenosyl-L-methionine = a 2'-O-methyluridine in rRNA + S-adenosyl-L-homocysteine + H+.

Genes annotated directly (2):
- ANIA_10940 (uncharacterized protein): enables, IBA; IEA
- spb1 (rRNA methyltransferase spb1): enables, IBA; IEA

Identifier: GO:0008650
Synonyms: rRNA (uridine-2'-O-)-methyltransferase activity
Parent terms: is a rRNA (uridine) methyltransferase activity; is a RNA 2'-O-methyltransferase activity
